Relations of Homo sapiens PPIH in curated interaction databases, through Pathway Commons

PPIH interacts with ABI1 (BioGRID) [PMID 35831314]; ALYREF (IntAct/BioGRID) [PMID 27173435]; ATF1 (BioGRID) [PMID 35271311]; B9D2 (IntAct/BioGRID) [PMID 26638075]; BAG2 (IntAct/BioGRID) [PMID 22365833]; BAP1 (BioGRID) [PMID 35446349]; BPIFA1 (IntAct/BioGRID) [PMID 32296183]; BRD2 (BioGRID) [PMID 31753913]; BRD4 (BioGRID) [PMID 32416067]; CD2BP2 (BioGRID) [PMID 35831314]; CIT (BioGRID) [PMID 31586073]; CPSF6 (BioGRID) [PMID 35271311]; CUL3 (IntAct/BioGRID) [PMID 21145461]; DDRGK1 (BioGRID) [PMID 32807901]; DDX21 (BioGRID) [PMID 35271311]; DOK3 (IntAct/BioGRID) [PMID 32296183]; DOT1L (BioGRID) [PMID 35850772]; EFTUD2 (BioGRID) [PMID 28515276, 35271311, 35831314]; ESR2 (BioGRID) [PMID 29509190]; FN1 (BioGRID) [PMID 19738201]; FOXA1 (BioGRID) [PMID 30572598]; FUS (BioGRID) [PMID 35271311]; FZR1 (BioGRID) [PMID 33306668]; GRB2 (BioGRID) [PMID 35831314]; H4C1 (BioGRID) [PMID 30804502].
PPIH interacts with H4C11 (BioGRID) [PMID 30804502]; H4C12 (BioGRID) [PMID 30804502]; H4C13 (BioGRID) [PMID 30804502]; H4C14 (BioGRID) [PMID 30804502]; H4C15 (BioGRID) [PMID 30804502]; H4C16 (BioGRID) [PMID 30804502]; H4C2 (BioGRID) [PMID 30804502]; H4C3 (BioGRID) [PMID 30804502]; H4C4 (BioGRID) [PMID 30804502]; H4C5 (BioGRID) [PMID 30804502]; H4C6 (BioGRID) [PMID 30804502]; H4C8 (BioGRID) [PMID 30804502]; H4C9 (BioGRID) [PMID 30804502]; HEATR6 (BioGRID) [PMID 35831314]; HNRNPD (IntAct/BioGRID) [PMID 26496610]; HNRNPH1 (BioGRID) [PMID 26760575]; HTT (IntAct/BioGRID) [PMID 25959826, 32814053]; HUWE1 (BioGRID) [PMID 25147182]; IPO5 (BioGRID) [PMID 35831314]; ITGA4 (BioGRID) [PMID 22623428]; ITPA (BioGRID) [PMID 26344197]; KLC1 (BioGRID) [PMID 35831314]; KRAS (IntAct) [PMID 30194290]; L1TD1 (IntAct) [PMID 25702638]; LARP7 (BioGRID) [PMID 29845934].
PPIH interacts with LNX1 (IntAct/BioGRID) [PMID 32296183]; LNX2 (IntAct/BioGRID) [PMID 27107012]; LRRK2 (IntAct) [PMID 31046837]; LSM2 (BioGRID) [PMID 29395067]; LSM4 (IntAct/BioGRID) [PMID 27173435, 29395067]; LSM6 (IntAct/BioGRID) [PMID 27173435]; LSM7 (BioGRID) [PMID 33961781]; LSM8 (IntAct/BioGRID) [PMID 27173435]; MEN1 (BioGRID) [PMID 35850772]; MEPCE (BioGRID) [PMID 17643375, 29845934]; METTL18 (BioGRID) [PMID 23349634]; MKI67 (IntAct/BioGRID) [PMID 26949251]; MRE11 (BioGRID) [PMID 35831314]; MYC (BioGRID) [PMID 29467282, 30415952, 35013218]; MYCN (BioGRID) [PMID 35013218]; N4BP2L2 (IntAct/BioGRID) [PMID 25416956, 32296183]; NIF3L1 (IntAct/BioGRID) [PMID 32296183]; NRAS (IntAct/BioGRID) [PMID 30194290]; NUPR1 (BioGRID) [PMID 32780723]; OLA1 (IntAct/BioGRID) [PMID 27173435]; PAXIP1 (BioGRID) [PMID 22990118]; PBK (BioGRID) [PMID 35831314]; PCMT1 (BioGRID) [PMID 22939629]; PFN2 (BioGRID) [PMID 35831314]; PPM1A (BioGRID) [PMID 35831314].
PPIH interacts with PPP1CA (BioGRID) [PMID 35831314]; PRP4K (BioGRID) [PMID 35271311]; PRPF18 (IntAct/BioGRID/HPRD) [PMID 11823439, 32296183]; PRPF3 (IntAct/BioGRID) [PMID 16723661, 27173435]; PRPF31 (BioGRID) [PMID 16723661, 35831314]; PRPF4 (BIND/IntAct/BioGRID) [PMID 12875835, 12907720, 16723661, 19615732, 22365833, 22939629 and 4 more]; PRPF8 (BioGRID) [PMID 28515276, 35271311, 35831314]; PTBP3 (IntAct) [PMID 22575643]; PTPN1 (BioGRID) [PMID 35831314]; RAD18 (BioGRID) [PMID 31076518]; RAD50 (BioGRID) [PMID 35831314]; RAF1 (BioGRID) [PMID 36244648]; RBM39 (BioGRID) [PMID 28302793, 35271311]; RBM42 (BioGRID) [PMID 35271311]; RBMX (BioGRID) [PMID 35831314]; RECQL4 (BioGRID) [PMID 29229926]; RPL26L1 (IntAct/BioGRID) [PMID 27173435]; RPL32 (IntAct/BioGRID) [PMID 27173435]; RPS10 (BioGRID) [PMID 35831314]; SART3 (IntAct/BioGRID) [PMID 19615732, 27173435, 35831314]; SCYL3 (IntAct/BioGRID) [PMID 32707033]; SEC23IP (BioGRID) [PMID 35831314]; SF1 (IntAct) [PMID 26420826]; SF3A1 (BioGRID) [PMID 35271311]; SKA3 (BioGRID) [PMID 33106477].
PPIH interacts with SNRNP200 (BioGRID) [PMID 35831314]; SNRNP70 (BioGRID) [PMID 29802200]; SNRPB (BioGRID) [PMID 35271311]; SNRPC (BioGRID) [PMID 35271311]; SNRPD2 (BioGRID) [PMID 35271311]; SNRPF (BioGRID) [PMID 35271311]; SNU13 (BioGRID) [PMID 16723661]; SOX2 (IntAct/BioGRID) [PMID 23667531]; SRSF3 (BioGRID) [PMID 35831314]; SSRP1 (BioGRID) [PMID 35271311]; ST13 (BioGRID) [PMID 35831314]; TNIK (IntAct) [PMID 17353931]; TOP1 (BioGRID) [PMID 35271311]; TRIM24 (BioGRID) [PMID 31753913]; TRIM67 (BioGRID) [PMID 36215168]; UBC (BioGRID) [PMID 16196087]; UBQLN2 (IntAct/BioGRID) [PMID 32296183]; UCHL5 (BioGRID) [PMID 35831314]; USP15 (IntAct/BioGRID) [PMID 19615732, 28276505]; USP4 (IntAct/BioGRID) [PMID 19615732]; VCAM1 (IntAct/BioGRID) [PMID 19738201, 22623428]; WBP4 (IntAct) [PMID 28838205]; WDR1 (BioGRID) [PMID 26344197]; XIAP (IntAct/BioGRID) [PMID 27107012, 32296183]; XRCC1 (IntAct/BioGRID) [PMID 26496610].
PPIH interacts with ZC3H18 (BioGRID) [PMID 29298432]; ZGPAT (BioGRID) [PMID 28878014]; ZRANB1 (BioGRID) [PMID 35944360].
PPIH is in a complex with ACIN1 (CORUM) [PMID 12226669]; ALYREF (CORUM) [PMID 12226669]; AQR (CORUM) [PMID 12226669]; BCAS2 (CORUM) [PMID 12226669]; BUD13 (CORUM) [PMID 12226669]; BUD31 (CORUM) [PMID 12226669]; CACTIN (CORUM) [PMID 12226669]; CD2BP2 (CORUM) [PMID 12226669]; CDC40 (CORUM) [PMID 12226669]; CDC5L (CORUM) [PMID 12226669]; CDK12 (CORUM) [PMID 12226669]; CFAP20 (CORUM) [PMID 12226669]; CIRBP (CORUM) [PMID 12226669]; CPSF6 (CORUM) [PMID 12226669]; CRNKL1 (CORUM) [PMID 12226669]; CTNNBL1 (CORUM) [PMID 12226669]; CWC15 (CORUM) [PMID 12226669]; CWC22 (CORUM) [PMID 12226669]; DDX17 (CORUM) [PMID 12226669]; DDX23 (CORUM) [PMID 12226669]; DDX39B (CORUM) [PMID 12226669]; DDX3X (CORUM) [PMID 12226669]; DDX41 (CORUM) [PMID 12226669]; DDX46 (CORUM) [PMID 12226669]; DDX5 (CORUM) [PMID 12226669].
PPIH is in a complex with DHX15 (CORUM) [PMID 12226669]; DHX16 (CORUM) [PMID 12226669]; DHX38 (CORUM) [PMID 12226669]; DHX8 (CORUM) [PMID 12226669]; DHX9 (CORUM) [PMID 12226669]; DNAJC8 (CORUM) [PMID 12226669]; EFTUD2 (CORUM) [PMID 12226669]; EIF4A3 (CORUM) [PMID 12226669]; ESS2 (CORUM) [PMID 12226669]; HTATSF1 (CORUM) [PMID 12226669]; IGF2BP3 (CORUM) [PMID 12226669]; IK (CORUM) [PMID 12226669]; ISY1 (CORUM) [PMID 12226669]; LSM2 (CORUM) [PMID 12226669]; LSM3 (CORUM) [PMID 12226669]; LSM4 (CORUM) [PMID 12226669]; LSM6 (CORUM) [PMID 12226669]; LSM7 (CORUM) [PMID 12226669]; LUC7L3 (CORUM) [PMID 12226669]; MAGOH (CORUM) [PMID 12226669]; MFAP1 (CORUM) [PMID 12226669]; MOV10 (CORUM) [PMID 12226669]; MTREX (CORUM) [PMID 12226669]; NCBP1 (CORUM) [PMID 12226669]; NCBP2 (CORUM) [PMID 12226669].
PPIH is in a complex with NUDT21 (CORUM) [PMID 12226669]; PABPC1 (CORUM) [PMID 12226669]; PAXBP1 (CORUM) [PMID 12226669]; PLRG1 (CORUM) [PMID 12226669]; PPIE (CORUM) [PMID 12226669]; PPIL1 (CORUM) [PMID 12226669]; PPIL2 (CORUM) [PMID 12226669]; PPIL3 (CORUM) [PMID 12226669]; PPM1G (CORUM) [PMID 12226669]; PPWD1 (CORUM) [PMID 12226669]; PRP4K (CORUM) [PMID 12226669]; PRPF18 (CORUM) [PMID 12226669]; PRPF19 (CORUM) [PMID 12226669]; PRPF3 (CORUM) [PMID 12226669]; PRPF31 (CORUM) [PMID 12226669]; PRPF4 (CORUM) [PMID 12226669]; PRPF40A (CORUM) [PMID 12226669]; PRPF6 (CORUM) [PMID 12226669]; PRPF8 (CORUM) [PMID 12226669]; PUF60 (CORUM) [PMID 12226669]; RBM15 (CORUM) [PMID 12226669]; RBM17 (CORUM) [PMID 12226669]; RBM22 (CORUM) [PMID 12226669]; RBM25 (CORUM) [PMID 12226669]; RBM39 (CORUM) [PMID 12226669].
PPIH is in a complex with RBM8A (CORUM) [PMID 12226669]; RNPS1 (CORUM) [PMID 12226669]; SART1 (CORUM) [PMID 12226669]; SF1 (CORUM) [PMID 12226669]; SF3A1 (CORUM) [PMID 12226669]; SF3A2 (CORUM) [PMID 12226669]; SF3A3 (CORUM) [PMID 12226669]; SF3B1 (CORUM) [PMID 12226669]; SF3B2 (CORUM) [PMID 12226669]; SF3B3 (CORUM) [PMID 12226669]; SF3B4 (CORUM) [PMID 12226669]; SF3B6 (CORUM) [PMID 12226669]; SLU7 (CORUM) [PMID 12226669]; SMNDC1 (CORUM) [PMID 12226669]; SMU1 (CORUM) [PMID 12226669]; SNRNP200 (CORUM) [PMID 12226669]; SNRNP27 (CORUM) [PMID 12226669]; SNRNP40 (CORUM) [PMID 12226669]; SNRNP70 (CORUM) [PMID 12226669]; SNRPA (CORUM) [PMID 12226669]; SNRPA1 (CORUM) [PMID 12226669]; SNRPB (CORUM) [PMID 12226669]; SNRPB2 (CORUM) [PMID 12226669]; SNRPC (CORUM) [PMID 12226669]; SNRPD1 (CORUM) [PMID 12226669].
PPIH is in a complex with SNRPD2 (CORUM) [PMID 12226669]; SNRPD3 (CORUM) [PMID 12226669]; SNRPE (CORUM) [PMID 12226669]; SNRPF (CORUM) [PMID 12226669]; SNRPG (CORUM) [PMID 12226669]; SNU13 (CORUM) [PMID 12226669]; SNW1 (CORUM) [PMID 12226669]; SPEN (CORUM) [PMID 12226669]; SRRM1 (CORUM) [PMID 12226669]; SRRM2 (CORUM) [PMID 12226669]; SRRT (CORUM) [PMID 12226669]; SRSF1 (CORUM) [PMID 12226669]; SRSF11 (CORUM) [PMID 12226669]; SRSF2 (CORUM) [PMID 12226669]; SRSF3 (CORUM) [PMID 12226669]; SRSF4 (CORUM) [PMID 12226669]; SRSF5 (CORUM) [PMID 12226669]; SRSF6 (CORUM) [PMID 12226669]; SRSF7 (CORUM) [PMID 12226669]; SRSF9 (CORUM) [PMID 12226669]; SYF2 (CORUM) [PMID 12226669]; TCERG1 (CORUM) [PMID 12226669]; TFIP11 (CORUM) [PMID 12226669]; THOC1 (CORUM) [PMID 12226669]; THOC2 (CORUM) [PMID 12226669].
PPIH is in a complex with THOC3 (CORUM) [PMID 12226669]; THOC5 (CORUM) [PMID 12226669]; THOC6 (CORUM) [PMID 12226669]; THOC7 (CORUM) [PMID 12226669]; TRA2B (CORUM) [PMID 12226669]; TRIR (CORUM) [PMID 12226669]; TXNL4A (CORUM) [PMID 12226669]; U2AF1 (CORUM) [PMID 12226669]; U2AF2 (CORUM) [PMID 12226669]; U2SURP (CORUM) [PMID 12226669]; USP39 (CORUM) [PMID 12226669]; VIRMA (CORUM) [PMID 12226669]; WBP11 (CORUM) [PMID 12226669]; WTAP (CORUM) [PMID 12226669]; XAB2 (CORUM) [PMID 12226669]; ZNF207 (CORUM) [PMID 12226669].